keratinocyte differentiation
Danio rerio, FishEnrichr library Phenotype GeneRIF

Set type: genes linked to the term through PubMed papers that mention both

Genes (12):
- svep1 (sushi, von Willebrand factor type A, EGF and pentraxin domain containing 1)
- tp63 (tumor protein p63)
- krt18a.1 (keratin 18a, tandem duplicate 1)
- 192346
- smoc2 (SPARC related modular calcium binding 2)
- tp53 (tumor protein p53)
- grhl1 (grainyhead like transcription factor 1)
- krt8 (keratin 8)
- irf6 (interferon regulatory factor 6)
- tmprss4a (transmembrane serine protease 4a)
- grhl3 (grainyhead like transcription factor 3)
- foxi3a (forkhead box I3a)
